# Pneumocystis Infections

Organism: Homo sapiens
Source: DisGeNET, all sources
Class: Disease or Syndrome

Score 0.1 to 0.3 (1):
HLA-DRB1

Score below 0.1, mostly text-mined (17):
- BMP1 (bone morphogenetic protein 1)
- CASP1 (caspase 1)
- CD40LG (CD40 ligand)
- CD70 (CD70 molecule)
- CDKN1C (cyclin dependent kinase inhibitor 1C)
- DHFR (dihydrofolate reductase)
- MRC1 (mannose receptor C-type 1)
- MT-CYB (mitochondrially encoded cytochrome b)
- MUC5AC (mucin 5AC, oligomeric mucus/gel-forming)
- PRCP (prolylcarboxypeptidase)
- TNF (tumor necrosis factor)
- WAS (WASP actin nucleation promoting factor)
- CORO1A (coronin 1A)
- PGPEP1 (pyroglutamyl-peptidase I)
- MUC5B (mucin 5B, oligomeric mucus/gel-forming)
- RNA28SN5 (RNA, 28S ribosomal N5)
- H3P47 (H3 histone pseudogene 47)

UMLS: C0851886
